acute pulmonary heart disease
Homo sapiens, Harmonizome dataset DISEASES Text-mining Gene-Disease Association Evidence Scores

Set type: disease
Association: gene-disease associations from automated text-mining of biomedical literature
Measurement: association by text-mining

Genes (11):
- PDZK1IP1 (PDZK1 interacting protein 1)
- PLAT (plasminogen activator, tissue type)
- VCL (vinculin)
- CAST (calpastatin)
- NPPB (natriuretic peptide B)
- CAMP (cathelicidin antimicrobial peptide)
- SERPINF2 (serpin family F member 2)
- SERPINE1 (serpin family E member 1)
- PLG (plasminogen)
- SMUG1 (single-strand-selective monofunctional uracil-DNA glycosylase 1)
- VEGFA (vascular endothelial growth factor A)
